Organism: Mus musculus
Source: miEAA, miRTarBase mature

microRNAs (1):
- mmu-miR-30c-5p

microRNA set: FASN
